VIP
Homo sapiens, DGIdb

Targets (4):
- ADCYAP1R1 (ADCYAP receptor type I): agonist; GuideToPharmacology
- SCTR (secretin receptor): agonist; GuideToPharmacology
- VIPR1 (vasoactive intestinal peptide receptor 1): agonist; GuideToPharmacology
- VIPR2 (vasoactive intestinal peptide receptor 2): agonist; GuideToPharmacology
